Organism: Mus musculus
Source: Mouse Genome Informatics, Mammalian Phenotype annotations of single-gene genotypes

Genes whose perturbation gives this phenotype (7):
- Tmem107 (transmembrane protein 107): Tmem107<tm1Lex>/Tmem107<tm1Lex> PMID:28954202
- Eya1 (EYA transcriptional coactivator and phosphatase 1): Eya1<tm1Rilm>/Eya1<tm1Rilm> PMID:10471511
- Kcnj2 (potassium inwardly-rectifying channel, subfamily J, member 2): Kcnj2<tm1Swz>/Kcnj2<tm1Swz> PMID:22949619; Kcnj2<tm1Swz>/Kcnj2<+> PMID:22949619
- Dlx5 (distal-less homeobox 5): Dlx5<tm1Levi>/Dlx5<tm1Levi> PMID:10433909
- Csgalnact1 (chondroitin sulfate N-acetylgalactosaminyltransferase 1): Csgalnact1<tm1.1Migar>/Csgalnact1<tm1.1Migar> PMID:30459452
- Cdon (cell adhesion associated, oncogene regulated): Cdon<tm1Rsk>/Cdon<tm1Rsk> PMID:21183473
- Prickle1 (prickle planar cell polarity protein 1): Prickle1<m2Ingm>/Prickle1<m2Ingm> PMID:24689077

Further genes annotated to more specific terms (6):
Esrp1, Mn1, Rspo2, Prrx1, Ednrb, Vax1

Phenotype: decreased maxillary shelf size
reduced size of the bony projection of the maxilla that normally fuses with palatine shelf to form secondary (hard) palate
Identifier: MP:0009897
Synonyms: decreased maxillary palatal process size; decreased palatal process of maxilla size; decreased palatine process size; reduced maxillary palatal process size; reduced palatal process of maxilla size; reduced palatine process size
Parent terms: is a abnormal maxillary shelf morphology
Child terms with annotated genes: maxillary shelf hypoplasia (6)
